# ABCB10

Organism: Homo sapiens
Source: Enrichr library BioPlex 2017
Set type: proteins that physically interact with the named protein or belong to its complex
Resource: http://bioplex.hms.harvard.edu/

Genes (14):
- CEACAM21 (CEA cell adhesion molecule 21)
- MIA2 (MIA SH3 domain ER export factor 2)
- UPK1A (uroplakin 1A)
- IMPDH1 (inosine monophosphate dehydrogenase 1)
- SLC24A5 (solute carrier family 24 member 5)
- DKK3 (dickkopf Wnt signaling pathway inhibitor 3)
- SYCE3 (synaptonemal complex central element protein 3)
- RNF170 (ring finger protein 170)
- SNX4 (sorting nexin 4)
- KCNC4 (potassium voltage-gated channel subfamily C member 4)
- TRDN (triadin)
- SLC39A4 (solute carrier family 39 member 4)
- SLC39A12 (solute carrier family 39 member 12)
- KCNA5 (potassium voltage-gated channel subfamily A member 5)
